Organism: Homo sapiens
Source: Harmonizome dataset GeneRIF Biological Term Annotations
Set type: biological term
Association: gene-biological term associations from literature-supported statements describing functions of genes
Measurement: association by literature curation

Genes (90):
ABI1 AGAP2 AKT1 AKT2 AKT3 ALOX5 AR ARF4 ARF6 ARHGEF4 ARHGEF7 BMX CAV1 CCN5 CDC25B CDH1 CDH2 CMTM8 CTCF CYSLTR1 ECSCR EGF EGFR EGR1 EIF5A
ENAH EP300 EPHA2 ERBB2 ESR1 EZR FLNA FNBP1L GAB1 GAB2 GRB2 GRK2 GSK3B HRAS IQSEC1 ITGB1 KL KRT16 LAD1 LGALS3 MAGEA11 MAP3K2 MAPK1 MAPK14 MAPK7
MGAT5 MMP1 MMP2 MMP9 MYB NCOA3 NFKB1 NHERF1 NOX1 NOXO1 PACSIN2 PIK3CA PLAU PLCG1 PLD2 PLSCR1 PRKG2 PRLR PTEN PTGS2 PTK2 PTPN11 RAC1 RAPH1 RHOA
ROCK1 RPS6KB1 S1PR2 SMURF1 SOCS5 SOS1 SPRY4 SRC STAT1 TIAM1 TP53 TWIST1 VCAM1 VEGFA YWHAZ

Set: egfinduced
